Gene list: chenodeoxycholic acid BOSS
Species: Homo sapiens
Database: Enrichr library DSigDB
Set type: genes related to a drug: targets, kinase assay hits, perturbation signatures and literature links
Resource: http://tanlab.ucdenver.edu/DSigDB/DSigDBv1.0/

Genes (22):
ABCB11, AR, BFAR, CDT1, CFDP1, COX8C, CYP7A1, CYREN, FGF19, GCG, GINS1, GPBAR1, GYPE, IL6, INS, NR1H4, NR1I2, PLA2G1B, SLC25A20, SLC52A2, TNF, UGT2B11
